Kinase: MKK7/MAP2K7
Species: Homo sapiens
Database: PTMsigDB
Category: kinase substrate sites curated by PhosphoSitePlus

Substrates and sites (4):
- MAPK8 (mitogen-activated protein kinase 8): Y185; T183; T183
- MAPK10 (mitogen-activated protein kinase 10): T221; T221
- MAPK9 (mitogen-activated protein kinase 9): T183; S407; T404
- FADD (Fas associated via death domain): S194
